reproductive system
Danio rerio, Alliance of Genome Resources curated wild-type expression

Anatomical system that has as its parts the organs concerned with reproduction.

Identifier: ZFA:0000632
Parent terms: is a anatomical system
Child terms with annotated genes: gonad (1729); urogenital papilla (2); gonad primordium (39); immature gonad (26); primordial germ cell (50)
Aspect: zebrafish anatomy
Further genes annotated only to more specific terms: 1762

Genes expressed here (13):
- amh (anti-Mullerian hormone): (Larval:Days 14-20, RNA in situ) PMID:15939378
- arg1 (arginase 1): (Adult, RNA in situ) PMID:29208761
- cyp19a1a (cytochrome P450 family 19 subfamily A member 1a): (Larval:Days 14-20, RNA in situ) PMID:15939378
- fat1a (FAT atypical cadherin 1a): (Adult, RT-PCR) PMID:15749076
- ifng1 (interferon gamma 1): (Adult, RNA in situ) PMID:29208761
- ifng1r (interferon gamma related): (Adult, RNA in situ) PMID:29208761
- mpeg1.1 (macrophage expressed 1, tandem duplicate 1): (Adult, RNA in situ) PMID:29208761
- mpx (myeloid-specific peroxidase): (Adult, RNA in situ) PMID:29208761
- nos2b (nitric oxide synthase 2b, inducible): (Adult, RNA in situ) PMID:29208761
- pkz (protein kinase containing Z-DNA binding domains): (Adult, RT-PCR) PMID:15659550
- sod2 (superoxide dismutase 2, mitochondrial): (Adult, RNA in situ) PMID:29208761
- sox9a (SRY-box transcription factor 9a): (Larval:Days 14-20, RNA in situ) PMID:15939378
- tnfa (tumor necrosis factor a (TNF superfamily, member 2)): (Adult, RNA in situ) PMID:29208761
